# neointima

Organism: Homo sapiens
Source: Harmonizome dataset GeneRIF Biological Term Annotations
Set type: biological term
Association: gene-biological term associations from literature-supported statements describing functions of genes
Measurement: association by literature curation

A new or thickened layer of arterial intima formed especially on a prosthesis or in atherosclerosis by migration and proliferation of cells from the media. (BRENDA Tissue and Enzyme Source Ontology, BTO_0003359)

Genes (40):
NR1H3, PLA2G7, VEGFA, FGF2, NFATC1, SP1, SGK1, ECE1, SIRT1, MMP3, CDK2, CX3CL1, PTEN, PDE1A, GSK3B, PLAT, C1QTNF3, TNF, CCNA2, FKBP1A, NR1H2, ETS1, CD40LG, SORT1, PDGFD,
STAT3, JUN, OSM, SERPINE1, CX3CR1, MYOCD, APOA1, CRP, LIPC, SMAD2, MYBL2, LEP, PIM1, PTK2B, TNFSF10
